Organism: Homo sapiens
Source: Gene Ontology annotations
Aspect: biological process
Evidence codes: IBA biological aspect of ancestor; IDA direct assay; IEA electronic annotation; IMP mutant phenotype; ISS sequence or structural similarity; NAS non-traceable author statement; TAS traceable author statement

Genes annotated directly (36):
- A4GNT (alpha-1,4-N-acetylglucosaminyltransferase): involved in, TAS PMID:10430883; IBA
- B3GALNT2 (beta-1,3-N-acetylgalactosaminyltransferase 2): involved in, IDA PMID:23929950; TAS; IBA
- C1GALT1C1 (C1GALT1 specific chaperone 1): acts upstream of or within, IMP PMID:21383503 | involved in, IMP PMID:37216524; IEA
- EOGT: involved in, ISS; IEA
- FKTN (fukutin): involved in, IMP PMID:17034757; TAS
- FUT3 (fucosyltransferase 3 (Lewis blood group)): involved in, IDA PMID:29593094
- FUT4 (fucosyltransferase 4): involved in, IDA PMID:29593094
- FUT5 (fucosyltransferase 5): involved in, IDA PMID:29593094
- FUT6 (fucosyltransferase 6): involved in, IDA PMID:29593094
- FUT9 (fucosyltransferase 9): involved in, IDA PMID:29593094
- GALNT1 (polypeptide N-acetylgalactosaminyltransferase 1): involved in, TAS PMID:9592121; ISS; IBA
- GALNT10 (polypeptide N-acetylgalactosaminyltransferase 10): involved in, IDA PMID:12417297; IBA
- GALNT2 (polypeptide N-acetylgalactosaminyltransferase 2): involved in, IDA (has input immunoglobulin complex (human); part of protein maturation) PMID:12438318; IDA PMID:16434399; IDA PMID:19460755; IBA
- GALNT3 (polypeptide N-acetylgalactosaminyltransferase 3): involved in, IMP PMID:17129170; IDA PMID:8663203; IBA; IEA
- GALNT6 (polypeptide N-acetylgalactosaminyltransferase 6): involved in, TAS PMID:10464263; IBA
- GALNT7 (polypeptide N-acetylgalactosaminyltransferase 7): involved in, TAS PMID:10544240; IBA
- GALNT9 (polypeptide N-acetylgalactosaminyltransferase 9): involved in, NAS PMID:10978536; IBA
- GCNT3 (glucosaminyl (N-acetyl) transferase 3, mucin type): involved in, TAS PMID:9988682
- GCNT4 (glucosaminyl (N-acetyl) transferase 4): involved in, TAS PMID:10753916
- MGAT5B (alpha-1,6-mannosylglycoprotein 6-beta-N-acetylglucosaminyltransferase B): involved in, IDA PMID:19846580
- OGA (O-GlcNAcase): involved in, NAS (has input MAPT) PMID:26363795
- OGT: involved in, IDA PMID:21240259; IDA PMID:21285374; IDA PMID:22923583; IDA PMID:23222540; 7 more
- PGM3 (phosphoglucomutase 3): involved in, IMP PMID:24589341
- POFUT3 (protein O-fucosyltransferase 3): involved in, TAS; IEA
- POFUT4 (protein O-fucosyltransferase 4): involved in, TAS; IEA
- POGLUT1 (protein O-glucosyltransferase 1): acts upstream of or within, IDA PMID:21949356 | involved in, IBA
- POMGNT1: acts upstream of or within, IDA PMID:11709191 | involved in, IMP PMID:26908613; IMP PMID:27391550; IEA
- POMGNT2: involved in, IDA PMID:23929950; IMP PMID:27066570; TAS; IEA
- POMK (protein O-mannose kinase): involved in, IDA PMID:23929950; TAS; IEA; IBA
- POMT1 (protein O-mannosyltransferase 1): involved in, TAS PMID:10366449; IEA
- ST6GALNAC2 (ST6 N-acetylgalactosaminide alpha-2,6-sialyltransferase 2): involved in, IDA PMID:10742600; IBA
- ST8SIA6 (ST8 alpha-N-acetyl-neuraminide alpha-2,8-sialyltransferase 6): involved in, ISS PMID:11980897
- TET1 (tet methylcytosine dioxygenase 1): involved in, ISS
- TET2 (tet methylcytosine dioxygenase 2): involved in, IDA PMID:23222540; IMP PMID:23353889; IEA
- TET3 (tet methylcytosine dioxygenase 3): involved in, IMP PMID:23353889
- TRAK1 (trafficking kinesin protein 1): involved in, ISS

Genes annotated directly: involved in, TAS (6):
- LARGE1 (LARGE xylosyl- and glucuronyltransferase 1)
- RXYLT1 (ribitol xylosyltransferase 1)
- CHST10 (carbohydrate sulfotransferase 10)
- LARGE2 (LARGE xylosyl- and glucuronyltransferase 2)
- SLC35A1 (solute carrier family 35 member A1)
- SLC35A4 (solute carrier family 35 member A4)

Genes annotated directly: involved in, IEA (4):
- POMT2 (protein O-mannosyltransferase 2)
- C1GALT1C1L (C1GALT1 specific chaperone 1 like)
- XXYLT1 (xyloside xylosyltransferase 1)
- TRAK2 (trafficking kinesin protein 2)

Genes annotated directly: involved in, IBA (12):
- GALNT5 (polypeptide N-acetylgalactosaminyltransferase 5)
- GALNT16 (polypeptide N-acetylgalactosaminyltransferase 16)
- GALNTL6 (polypeptide N-acetylgalactosaminyltransferase like 6)
- GALNT13 (polypeptide N-acetylgalactosaminyltransferase 13)
- GALNT12 (polypeptide N-acetylgalactosaminyltransferase 12)
- GALNT8 (polypeptide N-acetylgalactosaminyltransferase 8)
- GALNT18 (polypeptide N-acetylgalactosaminyltransferase 18)
- GALNT14 (polypeptide N-acetylgalactosaminyltransferase 14)
- GALNT15 (polypeptide N-acetylgalactosaminyltransferase 15)
- GALNT4 (polypeptide N-acetylgalactosaminyltransferase 4)
- GALNT17 (polypeptide N-acetylgalactosaminyltransferase 17)
- GALNT11 (polypeptide N-acetylgalactosaminyltransferase 11)

Shown not to apply (2):
- PLOD1 (procollagen-lysine,2-oxoglutarate 5-dioxygenase 1): involved in, IDA PMID:10934207
- PLOD2 (procollagen-lysine,2-oxoglutarate 5-dioxygenase 2): involved in, IDA PMID:10934207

Further genes annotated to more specific terms (83):
- CRPPA (CDP-L-ribitol pyrophosphorylase A)
- HS6ST3 (heparan sulfate 6-O-sulfotransferase 3)
- TMTC1 (transmembrane O-mannosyltransferase targeting cadherins 1)
- B3GNT6 (UDP-GlcNAc:betaGal beta-1,3-N-acetylglucosaminyltransferase 6)
- CHPF2 (chondroitin polymerizing factor 2)
- B3GAT2 (beta-1,3-glucuronyltransferase 2)
- GCNT1 (glucosaminyl (N-acetyl) transferase 1)
- B3GAT3 (beta-1,3-glucuronyltransferase 3)
- EXT2 (exostosin glycosyltransferase 2)
- SLC35B2 (solute carrier family 35 member B2)
- NDST4 (N-deacetylase and N-sulfotransferase 4)
- HS3ST6 (heparan sulfate-glucosamine 3-sulfotransferase 6)
- CHST4 (carbohydrate sulfotransferase 4)
- CHST15 (carbohydrate sulfotransferase 15)
- ST3GAL3 (ST3 beta-galactoside alpha-2,3-sialyltransferase 3)
- FUT1 (fucosyltransferase 1 (H blood group))
- ST3GAL1 (ST3 beta-galactoside alpha-2,3-sialyltransferase 1)
- HS6ST2 (heparan sulfate 6-O-sulfotransferase 2)
- ANGPT1 (angiopoietin 1)
- CHST9 (carbohydrate sulfotransferase 9)
- CHST3 (carbohydrate sulfotransferase 3)
- TMTC4 (transmembrane O-mannosyltransferase targeting cadherins 4)
- EXTL2 (exostosin like glycosyltransferase 2)
- UST (uronyl 2-sulfotransferase)
- SLC10A7 (solute carrier family 10 member 7)
- ST3GAL2 (ST3 beta-galactoside alpha-2,3-sialyltransferase 2)
- GLCE (glucuronic acid epimerase)
- EXTL3 (exostosin like glycosyltransferase 3)
- CHST7 (carbohydrate sulfotransferase 7)
- B3GALT6 (beta-1,3-galactosyltransferase 6)
- DSEL (dermatan sulfate epimerase like)
- B3GAT1 (beta-1,3-glucuronyltransferase 1)
- CHPF (chondroitin polymerizing factor)
- POFUT2 (protein O-fucosyltransferase 2)
- B4GAT1 (beta-1,4-glucuronyltransferase 1)
- ST6GALNAC4 (ST6 N-acetylgalactosaminide alpha-2,6-sialyltransferase 4)
- CHST12 (carbohydrate sulfotransferase 12)
- FUT8 (fucosyltransferase 8)
- NDST1 (N-deacetylase and N-sulfotransferase 1)
- ST3GAL4 (ST3 beta-galactoside alpha-2,3-sialyltransferase 4)
- SLC35D2 (solute carrier family 35 member D2)
- POGLUT2 (protein O-glucosyltransferase 2)
- GXYLT1 (glucoside xylosyltransferase 1)
- HS2ST1 (heparan sulfate 2-O-sulfotransferase 1)
- B4GALT7 (beta-1,4-galactosyltransferase 7)
- UGDH (UDP-glucose 6-dehydrogenase)
- CSGALNACT2 (chondroitin sulfate N-acetylgalactosaminyltransferase 2)
- NDST2 (N-deacetylase and N-sulfotransferase 2)
- TMTC2 (transmembrane O-mannosyltransferase targeting cadherins 2)
- CHSY1 (chondroitin sulfate synthase 1)
- CHST14 (carbohydrate sulfotransferase 14)
- ST6GAL1 (ST6 beta-galactoside alpha-2,6-sialyltransferase 1)
- DPM1 (dolichyl-phosphate mannosyltransferase subunit 1, catalytic)
- EXT1 (exostosin glycosyltransferase 1)
- NDST3 (N-deacetylase and N-sulfotransferase 3)
- HS3ST1 (heparan sulfate-glucosamine 3-sulfotransferase 1)
- XYLT1 (xylosyltransferase 1)
- POGLUT3 (protein O-glucosyltransferase 3)
- HS3ST2 (heparan sulfate-glucosamine 3-sulfotransferase 2)
- FKRP (fukutin related protein)
- GXYLT2 (glucoside xylosyltransferase 2)
- HS6ST1 (heparan sulfate 6-O-sulfotransferase 1)
- B3GLCT (beta 3-glucosyltransferase)
- PLOD3 (procollagen-lysine,2-oxoglutarate 5-dioxygenase 3)
- HS3ST3A1 (heparan sulfate-glucosamine 3-sulfotransferase 3A1)
- HS3ST5 (heparan sulfate-glucosamine 3-sulfotransferase 5)
- XYLT2 (xylosyltransferase 2)
- HS3ST4 (heparan sulfate-glucosamine 3-sulfotransferase 4)
- CHST13 (carbohydrate sulfotransferase 13)
- B4GALT5 (beta-1,4-galactosyltransferase 5)
- PXYLP1 (2-phosphoxylose phosphatase 1)
- CSGALNACT1 (chondroitin sulfate N-acetylgalactosaminyltransferase 1)
- HS3ST3B1 (heparan sulfate-glucosamine 3-sulfotransferase 3B1)
- COLGALT1 (collagen beta(1-O)galactosyltransferase 1)
- TMTC3 (transmembrane O-mannosyltransferase targeting cadherins 3)
- POFUT1 (protein O-fucosyltransferase 1)
- TMEM260 (transmembrane protein 260)
- DPM3 (dolichyl-phosphate mannosyltransferase subunit 3, regulatory)
- EXTL1 (exostosin like glycosyltransferase 1)
- CHSY3 (chondroitin sulfate synthase 3)
- CHST11 (carbohydrate sulfotransferase 11)
- FUT2 (fucosyltransferase 2 (H blood group))
- DSE (dermatan sulfate epimerase)

GO term: protein O-linked glycosylation
A glycoprotein biosynthetic process starting with the covalent linkage of carbohydrate or carbohydrate derivative unit via a glycosidic bond to the oxygen atom of a serine, threonine, hydroxylysine, hydroxyproline or tyrosine side chain in a protein, which can be further elongated with the sequential addition of sugar units resulting in the formation of a protein O-linked glycan.
Identifier: GO:0006493
Synonyms: protein amino acid O-linked glycosylation
Parent terms: is a glycoprotein biosynthetic process
Child terms with annotated genes: protein O-linked glycosylation via N-acetylgalactosamine (35); protein O-linked glycosylation via mannose (17); protein O-linked glycosylation via fucose (7); protein O-linked glycosylation via glucose (6); protein O-linked glycosylation via galactose (2); protein O-linked glycosylation via xylose (54)
